CTD Gene-Chemical Interactions
Organism: Homo sapiens
Source: Harmonizome
Chemical-gene interactions curated from literature

## 5-pregnene-3,20-diol
Genes: STS

## ethylene dimethanesulfonate
Genes: CCND2, INHA, RB1

## Epoxy Compounds
Any ether in which the oxygen atom forms part of a ring. (Chemical Entities of Biological Interest Ontology, CHEBI_37407)
Genes: ARG1, CXCL2, GSTM2, IFNG, TNF

## sepiapterin
A pterin that has formula C9H11N5O3. (Chemical Entities of Biological Interest Ontology, CHEBI_16095)
Genes: GCH1, TFRC

## Pentagastrin
Genes: HDC, INS, ODC1, POMC, PTGS1, SCT

## diazepinone riboside
Genes: CDA

## hydroxyfasudil
Genes: LEP

## leucine sarcolysine
Genes: BIRC2

## Tripelennamine
Genes: BCHE, HRH1, SLC22A2

## Digoxigenin
A hydroxy steroid that consists of 5beta-cardanolide having a double bond at the 20(22)-position as well as hydroxy groups at the 3beta-, 12beta- and 14beta-positions. It has been isolated from the plant species of the genus Digitalis. (Chemical Entities of Biological Interest Ontology, CHEBI_42098)
Genes: CCL2, CCL4, CXCL8, IL6R, VEGFA

## Sodium Bicarbonate
Genes: FN1, SLC39A8, SLC4A4, VIM

## emodin-6-O-glucoside
Genes: HMGB1, RELA, TNF

## diinosine pentaphosphate
Genes: P2RX3

## 1,4-anthraquinone
Genes: CASP2, CASP3, CASP8, CASP9, PARP1

## lepirudin
Genes: F2

## Nafcillin
A penicillin that has formula C21H22N2O5S. (Chemical Entities of Biological Interest Ontology, CHEBI_7447)
Genes: CYP3A4, NR1I2

## Doxepin
A dibenzooxepine that is 6,11-dihydrodibenzo[b,e]oxepine substituted by a 3-(dimethylamino)propylidene group at position 11. It is used as an antidepressant drug. (Chemical Entities of Biological Interest Ontology, CHEBI_4710)
Genes: ABCB1, GSTP1, HTR1A, KCNH2, SLC22A2

## Dextrorphan
A morphinane alkaloid that has formula C17H23NO. (Chemical Entities of Biological Interest Ontology, CHEBI_29133)
Genes: CYP2D6, CYP3A4, CYP3A5, OPRD1, OPRK1, OPRM1

## alogliptin
A piperidine that is 3-methyl-2,4-dioxo-3,4-dihydropyrimidine carrying additional 2-cyanobenzyl and 3-aminopiperidin-1-yl groups at positions 1 and 2 respectively (the R-enantiomer). Used in the form of its benzoate salt for treatment of type 2 diabetes. (Chemical Entities of Biological Interest Ontology, CHEBI_72323)
Genes: DPP4

## alfuzosin
A tetrahydrofuranol that has formula C19H27N5O4. (Chemical Entities of Biological Interest Ontology, CHEBI_51141)
Genes: ADRA1A, ADRA1B, ADRA1D, FOS, GNRH1, TAC1

## Chlorhexidine
A bisbiguanide compound with a structure consisting of two (p-chlorophenyl)guanide units linked by a hexamethylene bridge. (Chemical Entities of Biological Interest Ontology, CHEBI_3614)
Genes: HSPA5, SLC22A2

## WIN 51708
Genes: CHRM1, CHRM3, CHRM4, TACR1

## keyhole-limpet hemocyanin
Genes: IL4

## N,N'-diphenyl-4-phenylenediamine
Genes: AFP, CAT, ESR1, MAPK1, MAPK3

## NCQ 298
Genes: DRD2

## 2-chloro-5-hydroxyphenylglycine
Genes: GRM5

## phorbol-12,13-didecanoate
Genes: CALCA, MMP1, TAC1, TRPV4

## arecaidine
A citraconoyl group that has formula C7H11NO2. (Chemical Entities of Biological Interest Ontology, CHEBI_2813)
Genes: TIMP1

## dibenzofuran
A mancude organic heterotricyclic parent that consists of a furan ring flanked by two benzene rings ortho-fused across the 2,3- and 4,5-positions. (Chemical Entities of Biological Interest Ontology, CHEBI_28145)
Genes: AHR, CDKN1B, CYP1A1, CYP1A2, MAP1LC3B, SQSTM1

## Triamterene
Genes: ABCG2, CYP1A2, HIF1A

